NuA4 histone acetyltransferase complex
Xenopus laevis, Gene Ontology annotations

A complex having histone acetylase activity on chromatin, as well as ATPase, DNA helicase and structural DNA binding activities. The complex is thought to be involved in double-strand DNA break repair. Subunits of the human complex include HTATIP/TIP60, TRRAP, RUVBL1, BUVBL2, beta-actin and BAF53/ACTL6A. In yeast, the complex has 13 subunits, including the catalytic subunit Esa1 (homologous to human Tip60).

Identifier: GO:0035267
Synonyms: TIP60 histone acetylase complex; TIP60 histone acetyltransferase complex
Parent terms: is a H4/H2A histone acetyltransferase complex
Aspect: cellular component
Evidence codes: IEA electronic annotation; ISS sequence or structural similarity

Genes annotated directly (2):
- mbtd1.L (mbt domain containing 1 L homeolog): part of, ISS
- meaf6.S (MYST/Esa1-associated factor 6 S homeolog): part of, ISS

Genes annotated directly: part of, IEA (9):
epc2.S, ep400.L, ing3.L, epc2.L, meaf6.L, epc1.S, mrgbp.L, dmap1.L, ing3.S
